pancreatic adenosquamous carcinoma
Rattus norvegicus, Alliance of Genome Resources disease annotations

A pancreatic ductal carcinoma that derives from squamous cells and gland-like cells.

Identifier: DOID:5637
Synonyms: adenosquamous carcinoma of pancreas; adenosquamous carcinoma of the pancreas
Parent terms: is a pancreatic ductal adenocarcinoma; is a adenosquamous carcinoma
Evidence codes: IEA electronic annotation

Associated genes (1):
- Tgfb2 (transforming growth factor, beta 2): implicated via orthology, IEA based on TGFB2 (Hsa)
